# WAY-275253

Organism: Homo sapiens
Source: Probes & Drugs

Targets (4):
- HSD17B10 (hydroxysteroid 17-beta dehydrogenase 10): biochemical pActivity 4.5
- THRB (thyroid hormone receptor beta): biochemical pActivity 4.15
- TP53 (tumor protein p53): biochemical pActivity 4.6
- TSHR (thyroid stimulating hormone receptor): biochemical pActivity 5.5
